# Hyperinsulinism-hyperammonemia syndrome ORPHA:35878

Organism: Homo sapiens
Source: Enrichr library Orphanet Augmented 2021
Set type: genes associated with a disease
Resource: http://www.orphadata.org/

Genes (101):
- ABCD3 (ATP binding cassette subfamily D member 3)
- ACSL3 (acyl-CoA synthetase long chain family member 3)
- ADH5 (alcohol dehydrogenase 5 (class III), chi polypeptide)
- ADIPOR2 (adiponectin receptor 2)
- AGT (angiotensinogen)
- AHCYL1 (adenosylhomocysteinase like 1)
- AKAP1 (A-kinase anchoring protein 1)
- ALDH18A1 (aldehyde dehydrogenase 18 family member A1)
- ALDH3A2 (aldehyde dehydrogenase 3 family member A2)
- ALDH4A1 (aldehyde dehydrogenase 4 family member A1)
- ALDH9A1 (aldehyde dehydrogenase 9 family member A1)
- API5 (apoptosis inhibitor 5)
- ARL1 (ARF like GTPase 1)
- ASB13 (ankyrin repeat and SOCS box containing 13)
- ATP5F1B (ATP synthase F1 subunit beta)
- ATRN (attractin)
- B4GAT1 (beta-1,4-glucuronyltransferase 1)
- BDH2 (3-hydroxybutyrate dehydrogenase 2)
- BPNT2 (3'(2'), 5'-bisphosphate nucleotidase 2)
- C2orf72 (chromosome 2 open reading frame 72)
- CANX (calnexin)
- CNIH1 (cornichon family member 1)
- COPRS (coordinator of PRMT5 and differentiation stimulator)
- CTNNB1 (catenin beta 1)
- DHCR24 (24-dehydrocholesterol reductase)
- DLAT (dihydrolipoamide S-acetyltransferase)
- ECHS1 (enoyl-CoA hydratase, short chain 1)
- ENOPH1 (enolase-phosphatase 1)
- ERRFI1 (ERBB receptor feedback inhibitor 1)
- ESD (esterase D)
- FBXW11 (F-box and WD repeat domain containing 11)
- FEM1B (fem-1 homolog B)
- FH (fumarate hydratase)
- GCSH (glycine cleavage system protein H)
- GCSHP5 (GCSH pseudogene 5)
- GHITM (growth hormone inducible transmembrane protein)
- GLO1 (glyoxalase I)
- GLUD1 (glutamate dehydrogenase 1)
- GOLPH3 (golgi phosphoprotein 3)
- GOT1 (glutamic-oxaloacetic transaminase 1)
- GPAM (glycerol-3-phosphate acyltransferase, mitochondrial)
- HADHB (hydroxyacyl-CoA dehydrogenase trifunctional multienzyme complex subunit beta)
- HIBADH (3-hydroxyisobutyrate dehydrogenase)
- HSD17B4 (hydroxysteroid 17-beta dehydrogenase 4)
- HSD17B6 (hydroxysteroid 17-beta dehydrogenase 6)
- HSP90B1 (heat shock protein 90 beta family member 1)
- HSPA8 (heat shock protein family A (Hsp70) member 8)
- HSPA9 (heat shock protein family A (Hsp70) member 9)
- HSPD1 (heat shock protein family D (Hsp60) member 1)
- IARS2 (isoleucyl-tRNA synthetase 2, mitochondrial)
- IDH1 (isocitrate dehydrogenase (NADP(+)) 1)
- IL17RB (interleukin 17 receptor B)
- KCTD3 (potassium channel tetramerization domain containing 3)
- LANCL1 (LanC like glutathione S-transferase 1)
- LRP11 (LDL receptor related protein 11)
- LRPPRC (leucine rich pentatricopeptide repeat containing)
- MDH1 (malate dehydrogenase 1)
- MMUT (methylmalonyl-CoA mutase)
- MOCS2 (molybdenum cofactor synthesis 2)
- MRPL19 (mitochondrial ribosomal protein L19)
- MRPS35 (mitochondrial ribosomal protein S35)
- MSMO1 (methylsterol monooxygenase 1)
- MTCH2 (mitochondrial carrier 2)
- NADK2 (NAD kinase 2, mitochondrial)
- NARS1 (asparaginyl-tRNA synthetase 1)
- NOMO1 (NODAL modulator 1)
- OSBP (oxysterol binding protein)
- PAIP1 (poly(A) binding protein interacting protein 1)
- PC (pyruvate carboxylase)
- PEBP1 (phosphatidylethanolamine binding protein 1)
- PEX19 (peroxisomal biogenesis factor 19)
- PEX5 (peroxisomal biogenesis factor 5)
- PITRM1 (pitrilysin metallopeptidase 1)
- PLPP1 (phospholipid phosphatase 1)
- POLDIP2 (DNA polymerase delta interacting protein 2)
- PPP2CB (protein phosphatase 2 catalytic subunit beta)
- PRDX1 (peroxiredoxin 1)
- PRDX3 (peroxiredoxin 3)
- PTPN11 (protein tyrosine phosphatase non-receptor type 11)
- RBP4 (retinol binding protein 4)
- RIDA (reactive intermediate imine deaminase A)
- SC5D (sterol-C5-desaturase)
- SCD (stearoyl-CoA desaturase)
- SCP2 (sterol carrier protein 2)
- SELENOI (selenoprotein I)
- SERPINA7 (serpin family A member 7)
- SHLD2 (shieldin complex subunit 2)
- SLC39A14 (solute carrier family 39 member 14)
- SMLR1 (small leucine rich protein 1)
- SUCLA2 (succinate-CoA ligase ADP-forming subunit beta)
- SUCLG2 (succinate-CoA ligase GDP-forming subunit beta)
- TM9SF3 (transmembrane 9 superfamily member 3)
- TMED7 (transmembrane p24 trafficking protein 7)
- TMX2 (thioredoxin related transmembrane protein 2)
- TOMM20 (translocase of outer mitochondrial membrane 20)
- TOMM70 (translocase of outer mitochondrial membrane 70)
- TRUB1 (TruB pseudouridine synthase family member 1)
- TWF1 (twinfilin actin binding protein 1)
- UBQLN1 (ubiquilin 1)
- USO1 (USO1 vesicle transport factor)
- VDAC1 (voltage dependent anion channel 1)
